relaxation of smooth muscle
Homo sapiens, Gene Ontology annotations

A process in which the extent of smooth muscle contraction is reduced. Smooth muscle differs from striated muscle in the much higher actin/myosin ratio, the absence of conspicuous sarcomeres and the ability to contract to a much smaller fraction of its resting length.

Identifier: GO:0044557
Synonyms: smooth muscle relaxation
Parent terms: is a relaxation of muscle
Child terms with annotated genes: relaxation of vascular associated smooth muscle (5)
Aspect: biological process
Evidence codes: ISS sequence or structural similarity

Genes annotated directly (1):
- SLC8A1 (solute carrier family 8 member A1): involved in, ISS (occurs in aorta smooth muscle tissue)

Further genes annotated to more specific terms (5):
INS PRKG1 MIR153-1 SOD1 RGS2
